Organism: Mus musculus
Source: miEAA, miRWalk GO mature

microRNAs (8):
- mmu-miR-24-3p
- mmu-miR-363-3p
- mmu-miR-196a-5p
- mmu-miR-26a-5p
- mmu-miR-223-3p
- mmu-miR-27b-3p
- mmu-miR-1a-3p
- mmu-miR-758-3p

microRNA set: GO0003680 at dna binding
